# Lymphocyte cells, Intestine

Organism: Homo sapiens
Source: singleCellBase
Tissue: Intestine

Markers, PMID 33406409 (7):
PTPRC, CD19, PAX5, EBF1, RAG1, IGLL1, VPREB1

Markers, PMID 33406409 (7):
BANK1 CD19 CD79B EBF1 IGHD PAX5 PTPRC

Markers, PMID 33406409 (6):
CD27 CD3D CD3G ETS1 PTPRC TOX

Markers, PMID 33406409 (6):
- CD8A (CD8 subunit alpha)
- ETS1 (ETS proto-oncogene 1, transcription factor)
- IL2RB (interleukin 2 receptor subunit beta)
- PTPRC (protein tyrosine phosphatase receptor type C)
- TOX (thymocyte selection associated high mobility group box)
- TRDC (T cell receptor delta constant)

Markers, PMID 33406409 (7):
- PTPRC (protein tyrosine phosphatase receptor type C)
- TOX (thymocyte selection associated high mobility group box)
- RORC (RAR related orphan receptor C)
- ETS1 (ETS proto-oncogene 1, transcription factor)
- KRT86 (keratin 86)
- ID2 (inhibitor of DNA binding 2)
- IL7R (interleukin 7 receptor)

Subtypes: Pre B Cell; B cell; Na_ve T Cell; NKs and gammadelta; Type 3 ILCs
Papers: Spatiotemporal analysis of Human intestinal development at single-cell resolution
